Organism: Homo sapiens
Source: miEAA, NPInter mature

microRNAs (45):
hsa-miR-92b-3p hsa-miR-466 hsa-miR-34a-3p hsa-miR-590-3p hsa-miR-660-5p hsa-miR-374a-3p hsa-miR-3130-3p hsa-miR-1301-3p hsa-miR-503-3p hsa-miR-34c-5p hsa-miR-132-3p hsa-miR-532-3p hsa-miR-154-3p hsa-miR-195-3p hsa-miR-92a-1-5p hsa-miR-3163 hsa-miR-302a-3p hsa-miR-766-3p hsa-miR-15b-5p hsa-miR-935 hsa-miR-7-2-3p hsa-miR-1279 hsa-miR-1206 hsa-miR-32-3p hsa-miR-7-1-3p
hsa-miR-1910-5p hsa-miR-548c-3p hsa-miR-16-1-3p hsa-miR-4323 hsa-miR-551a hsa-miR-103a-2-5p hsa-miR-2054 hsa-miR-424-5p hsa-miR-323b-3p hsa-miR-17-3p hsa-miR-551b-3p hsa-miR-655-3p hsa-miR-367-3p hsa-miR-497-3p hsa-miR-363-3p hsa-miR-3145-3p hsa-miR-1912-3p hsa-miR-145-3p hsa-miR-1260b hsa-miR-25-3p

microRNA set: NOL11
